Organism: Homo sapiens
Source: Alliance of Genome Resources disease annotations
Evidence codes: IAGP association of genotype and phenotype; IDA direct assay; IEA electronic annotation; IEP expression pattern; IMP mutant phenotype

Associated genes (52):
- AGTR2 (angiotensin II receptor type 2): implicated, IAGP PMID:19194560 | marker, IEP PMID:15930094
- MTR (5-methyltetrahydrofolate-homocysteine methyltransferase): implicated, IAGP PMID:21737517
- TLR9 (toll like receptor 9): implicated, IAGP PMID:18776126
- CHGA (chromogranin A): implicated, IAGP PMID:20113265
- PTGS1 (prostaglandin-endoperoxide synthase 1): implicated, IMP PMID:10959556
- FCAR (Fc alpha receptor): marker, IEP PMID:22451718 | implicated, IMP PMID:21985370
- WAS (WASP actin nucleation promoting factor): implicated via orthology, IEA based on Was (Mmu)
- SELE (selectin E): implicated, IAGP PMID:11828340
- TLR1 (toll like receptor 1): implicated, IAGP PMID:21108742
- CFB (complement factor B): marker, IEP PMID:17385664; IEP PMID:8567024 | implicated, IAGP PMID:3118258
- ACSM3 (acyl-CoA synthetase medium chain family member 3): implicated, IAGP PMID:12484505
- TNFRSF1A (TNF receptor superfamily member 1A): implicated, IDA PMID:9844059 | marker, IEP PMID:16209246
- TNFSF13B (TNF superfamily member 13b): implicated via orthology, IEA based on Tnfsf13b (Mmu)
- ACE (angiotensin I converting enzyme): implicated, IAGP PMID:12220450
- MMP14 (matrix metallopeptidase 14): marker via orthology, IEA based on Mmp14 (Rno)
- SPRY2 (sprouty RTK signaling antagonist 2): implicated, IAGP
- AGTR1 (angiotensin II receptor type 1): marker, IEP PMID:15930094
- SHH (sonic hedgehog signaling molecule): marker, IEP PMID:24744439
- CCL2 (C-C motif chemokine ligand 2): marker via orthology, IEA based on Ccl2 (Rno)
- CCR6 (C-C motif chemokine receptor 6): marker, IEP PMID:23192593
- ITGB1 (integrin subunit beta 1): marker, IEP PMID:9355070
- TNFRSF1B (TNF receptor superfamily member 1B): marker, IEP PMID:16209246 | implicated, IDA PMID:9844059
- B4GALT1 (beta-1,4-galactosyltransferase 1): implicated via orthology, IEA based on B4galt1 (Mmu)
- CXCR2 (C-X-C motif chemokine receptor 2): implicated, IAGP PMID:21214373
- TNF (tumor necrosis factor): marker, IEP PMID:9844059
- C3 (complement C3): marker, IEP PMID:11287758
- PLA2G7 (phospholipase A2 group VII): implicated, IAGP PMID:12220450
- IL1RN (interleukin 1 receptor antagonist): implicated, IDA PMID:9370186; IAGP PMID:10916103; IDA PMID:9844059; 2 more | marker, IEP PMID:16209246
- HLA-DQB1 (major histocompatibility complex, class II, DQ beta 1): implicated, IAGP PMID:7638860
- OTUB1 (OTU deubiquitinase, ubiquitin aldehyde binding 1): marker, IEP PMID:22279542
- ADD2 (adducin 2): implicated, IAGP PMID:19838659
- FN1 (fibronectin 1): marker, IEP PMID:15925904
- CD14 (CD14 molecule): implicated, IAGP PMID:12566518
- HAVCR1 (hepatitis A virus cellular receptor 1): marker, IEP PMID:23135864; IEP PMID:21467131
- SERPINB7 (serpin family B member 7): implicated, IAGP PMID:18793525; IAGP PMID:16796905
- IL18 (interleukin 18): marker, IEP PMID:22518072
- STAT4 (signal transducer and activator of transcription 4): implicated, IAGP PMID:20045654
- MUC20 (mucin 20, cell surface associated): implicated, IAGP PMID:16508246
- MIR20A (microRNA 20a): marker, IEP PMID:29459010
- SCGB1A1 (secretoglobin family 1A member 1): implicated, IAGP PMID:11967037 | implicated via orthology, IEA based on Scgb1a1 (Mmu)
- IL1B (interleukin 1 beta): implicated, IAGP PMID:19280228
- FCGR3A (Fc gamma receptor IIIa): implicated, IAGP PMID:16221721
- IGF1R (insulin like growth factor 1 receptor): implicated, IAGP PMID:21047277
- NGF (nerve growth factor): implicated, IAGP PMID:21178826
- CCL20 (C-C motif chemokine ligand 20): marker, IEP PMID:23192593
- LCN2 (lipocalin 2): marker, IEP PMID:21467131
- TNFSF14 (TNF superfamily member 14): implicated via orthology, IEA based on Tnfsf14 (Mmu)
- FAS (Fas cell surface death receptor): implicated via orthology, IEA based on Fas (Rno)
- FABP1 (fatty acid binding protein 1): marker, IEP PMID:16118482
- ADD1 (adducin 1): implicated, IAGP PMID:19838659
- PDE5A (phosphodiesterase 5A): implicated, IAGP PMID:20563733
- SELL (selectin L): marker, IEP PMID:17452405 | implicated, IAGP PMID:11828340

Shown not to apply (3):
- IL1A (interleukin 1 alpha): not implicated, IAGP PMID:21049406
- IL1B : not implicated, IAGP PMID:21049406
- STAT4 : not implicated, IAGP PMID:20479942

Disease: IgA glomerulonephritis
A glomerulonephritis characterized by build up of IgA antibody in the glomerulus.
Identifier: DOID:2986
Synonyms: Berger's disease; Berger's IgA or IgG nephropathy; Berger disease; Bergers Disease; focal glomerulonephritis; Glomerulonephritides, IGA
Parent terms: is a glomerulonephritis; is a autoimmune disease
